Compounds and their targets, DGIdb
Organism: Homo sapiens

NCGC 84: NPSR1 (inhibitor; GuideToPharmacology)
SHA 68R: NPSR1 (inhibitor; GuideToPharmacology)
RTI-118: NPSR1 (inhibitor; GuideToPharmacology)
ZINPENTRAXIN ALFA: NPTX2 (TTD)
ENDOTHELIN RECEPTOR ANTAGONIST: NPY (NCI); BCL2 (NCI); PTH (NCI)
PHOSPHOROTHIOATE OLIGONUCLEOTIDE: NPY (NCI); PLA2G2A (NCI); NOP2 (NCI)
BMS-193885: NPY1R (DTC)
GI-264879A: NPY1R (TTD)
[PRO34]NPY: NPY1R (agonist; GuideToPharmacology)
[125I][LEU31,PRO34]NPY: NPY1R (agonist; GuideToPharmacology)
[PRO34]PYY (HUMAN): NPY1R (agonist; GuideToPharmacology); NPY2R (agonist; GuideToPharmacology); NPY4R (agonist; GuideToPharmacology)
[LEU31,PRO34]PYY (HUMAN): NPY1R (agonist; GuideToPharmacology); NPY2R (agonist; GuideToPharmacology); NPY5R (agonist; GuideToPharmacology)
[125I]PYY (PIG): NPY1R (agonist; GuideToPharmacology); NPY4R (agonist; GuideToPharmacology)
[LEU31,PRO34]NPY: NPY1R (agonist; GuideToPharmacology); NPY4R (agonist; GuideToPharmacology); NPY2R (agonist; GuideToPharmacology)
SR120819A: NPY1R (inhibitor; GuideToPharmacology)
BIBO3304: NPY1R (inhibitor; GuideToPharmacology)
BIBP3226: NPY1R (inhibitor; GuideToPharmacology); NPFFR2 (inhibitor; GuideToPharmacology); NPFFR1 (inhibitor; GuideToPharmacology)
BMS-192548: NPY2R (TTD)
NEUROPEPTIDE-Y: NPY2R (TTD); NPY1R (TTD)
TM30338: NPY2R (TTD); NPY4R (TTD)
OBINEPITIDE: NPY2R (TdgClinicalTrial); NPY4R (TdgClinicalTrial)
PEPTIDE YY (3-36): NPY2R (TdgClinicalTrial); NPY4R (TdgClinicalTrial); NPY5R (TdgClinicalTrial)
PEPTIDE YY HUMAN (3-36): NPY2R (agonist; ChEMBL)
[125I]PYY-(3-36) (HUMAN): NPY2R (agonist; GuideToPharmacology)
C2-NPY (PIG): NPY2R (agonist; GuideToPharmacology)
NPY-(22-36) (PIG): NPY2R (agonist; GuideToPharmacology)
NPY-(26-36) (PIG): NPY2R (agonist; GuideToPharmacology)
[125I]PYY: NPY2R (agonist; GuideToPharmacology)
NPY-(20-36) (PIG): NPY2R (agonist; GuideToPharmacology)
NEUROPEPTIDE Y-(3-36): NPY2R (agonist; GuideToPharmacology)
[125I]NPY (HUMAN, MOUSE, RAT): NPY2R (agonist; GuideToPharmacology)
NPY-(16-36) (PIG): NPY2R (agonist; GuideToPharmacology)
NPY: NPY2R (agonist; GuideToPharmacology); NPY1R (agonist; GuideToPharmacology)
NPY-(2-36): NPY2R (agonist; GuideToPharmacology); NPY5R (agonist; GuideToPharmacology)
NPY-(3-36) (PIG): NPY2R (agonist; GuideToPharmacology); NPY5R (agonist; GuideToPharmacology)
PYY-(13-36) (MOUSE, RAT, PIG): NPY2R (agonist; GuideToPharmacology); NPY5R (agonist; GuideToPharmacology)
NPY-(13-36) (PIG): NPY2R (agonist; GuideToPharmacology); NPY5R (agonist; GuideToPharmacology); NPY4R (agonist; GuideToPharmacology)
JNJ-5207787: NPY2R (inhibitor; GuideToPharmacology)
BIIE0246: NPY2R (inhibitor; GuideToPharmacology)
TM30339: NPY4R (agonist; ChEMBL, TTD, TdgClinicalTrial)
